Organism: Mus musculus
Source: miEAA, GO Annotations indirect mature

microRNAs (5):
- mmu-miR-362-5p
- mmu-miR-505-3p
- mmu-miR-190a-5p
- mmu-miR-24-3p
- mmu-miR-28a-5p

microRNA set: molecular function regulator activity (GO:0098772)
